Organism: Mus musculus
Source: Gene Ontology annotations
Aspect: molecular function
Evidence codes: IEA electronic annotation; ISO sequence orthology; ISS sequence or structural similarity

Genes annotated directly (1):
- Nudt1: enables, ISS; IEA; ISO

GO term: 2-hydroxy-ATP hydrolase activity
Catalysis of the reaction: 2-hydroxy-ATP + H2O = 2-hydroxy-AMP + H+ + diphosphate.
Identifier: GO:0106377
Parent terms: is a nucleoside triphosphate diphosphatase activity
